Organism: Mus musculus
Source: MSigDB 2026.2.Mm, GO biological process

Members (68):
- Acvr1 (activin A receptor, type 1)
- Apbb1 (amyloid beta precursor protein binding family B member 1)
- Apc (APC, WNT signaling pathway regulator)
- Bcl2 (B cell leukemia/lymphoma 2)
- Brd7 (bromodomain containing 7)
- Btn2a2 (butyrophilin, subfamily 2, member A2)
- Cacnb4 (calcium channel, voltage-dependent, beta 4 subunit)
- Ccl2 (C-C motif chemokine ligand 2)
- Ccnd1 (cyclin D1)
- Cdc73 (cell division cycle 73, Paf1/RNA polymerase II complex component)
- Cdk2ap2 (cyclin dependent kinase 2 associated protein 2)
- Cdkn1a (cyclin dependent kinase inhibitor 1A)
- Cdkn1b (cyclin dependent kinase inhibitor 1B)
- Cdkn1c (cyclin dependent kinase inhibitor 1C)
- Cdkn2b (cyclin dependent kinase inhibitor 2B)
- Cdkn2d (cyclin dependent kinase inhibitor 2D)
- Crlf3 (cytokine receptor-like factor 3)
- Ctdsp1 (CTD small phosphatase 1)
- Ctdsp2 (CTD small phosphatase 2)
- Ctdspl (CTD small phosphatase like)
- Dact1 (dishevelled-binding antagonist of beta-catenin 1)
- Dcun1d3 (defective in cullin neddylation 1 domain containing 3)
- Dgkz (diacylglycerol kinase zeta)
- Dlg1 (discs large MAGUK scaffold protein 1)
- E2f7 (E2F transcription factor 7)
- Ezh2 (enhancer of zeste 2 polycomb repressive complex 2 subunit)
- Fam107a (family with sequence similarity 107, member A)
- Fbxo31 (F-box protein 31)
- Fbxo7 (F-box protein 7)
- Fhl1 (four and a half LIM domains 1)
- Gas1 (growth arrest specific 1)
- Gigyf2 (GRB10 interacting GYF protein 2)
- Gjc2 (gap junction protein, gamma 2)
- Gpnmb (glycoprotein (transmembrane) nmb)
- Gpr15lg (G protein coupled receptor 15 ligand)
- Haspin (histone H3 associated protein kinase)
- Inhba (inhibin beta-A)
- Jade1 (jade family PHD finger 1)
- Kank2 (KN motif and ankyrin repeat domains 2)
- Klf4 (Kruppel-like transcription factor 4 (gut))
- Men1 (multiple endocrine neoplasia 1)
- Mir26a-1 (microRNA 26a-1)
- Mir26a-2 (microRNA 26a-2)
- Mir26b (microRNA 26b)
- Muc1 (mucin 1, transmembrane)
- Myo16 (myosin XVI)
- Pkd2 (polycystin 2, transient receptor potential cation channel)
- Plk3 (polo like kinase 3)
- Ppp2r3d (protein phosphatase 2 (formerly 2A), regulatory subunit B'', delta)
- Prkdc (protein kinase, DNA activated, catalytic polypeptide)
- Prmt2 (protein arginine N-methyltransferase 2)
- Pten (phosphatase and tensin homolog)
- Rb1 (RB transcriptional corepressor 1)
- Rbl1 (RB transcriptional corepressor like 1)
- Rbl2 (RB transcriptional corepressor like 2)
- Rfwd3 (ring finger and WD repeat domain 3)
- Rpa2 (replication protein A2)
- Rps27l (ribosomal protein S27-like)
- Sde2 (SDE2 telomere maintenance homolog (S. pombe))
- Slfn1 (schlafen 1)
- Sox2 (SRY (sex determining region Y)-box 2)
- Susd2 (sushi domain containing 2)
- Trex1 (three prime repair exonuclease 1)
- Triap1 (TP53 regulated inhibitor of apoptosis 1)
- Trp53 (transformation related protein 53)
- Wac (WW domain containing adaptor with coiled-coil)
- Zc3h12d (zinc finger CCCH type containing 12D)
- Zfp655 (zinc finger protein 655)

Set: GOBP_NEGATIVE_REGULATION_OF_CELL_CYCLE_G1_S_PHASE_TRANSITION
negative regulation of cell cycle G1/S phase transition
Exact source: GO:1902807
